Androgens in Sebocyte Maturation
Homo sapiens, Enrichr library Elsevier Pathway Collection

Set type: genes taking part in a curated pathway
Resource: http://www.transgene.ru/disease-pathways/

Genes (65):
- ACVR1 (activin A receptor type 1)
- AKT1 (AKT serine/threonine kinase 1)
- AR (androgen receptor)
- AXIN2 (axin 2)
- BMP4 (bone morphogenetic protein 4)
- BMPR1A (bone morphogenetic protein receptor type 1A)
- BMPR1B (bone morphogenetic protein receptor type 1B)
- BMPR2 (bone morphogenetic protein receptor type 2)
- CEBPA (CCAAT enhancer binding protein alpha)
- CEBPB (CCAAT enhancer binding protein beta)
- CTNNB1 (catenin beta 1)
- DGAT1 (diacylglycerol O-acyltransferase 1)
- DGAT2 (diacylglycerol O-acyltransferase 2)
- DKK1 (dickkopf Wnt signaling pathway inhibitor 1)
- DVL1 (dishevelled segment polarity protein 1)
- FADS1 (fatty acid desaturase 1)
- FADS2 (fatty acid desaturase 2)
- FASN (fatty acid synthase)
- FDFT1 (farnesyl-diphosphate farnesyltransferase 1)
- FOXO1 (forkhead box O1)
- FRAT1 (FRAT regulator of Wnt signaling pathway 1)
- GLI1 (GLI family zinc finger 1)
- GLI3 (GLI family zinc finger 3)
- GRB2 (growth factor receptor bound protein 2)
- GSK3B (glycogen synthase kinase 3 beta)
- IGF1 (insulin like growth factor 1)
- IGF1R (insulin like growth factor 1 receptor)
- IHH (Indian hedgehog signaling molecule)
- INS (insulin)
- INSR (insulin receptor)
- IRS1 (insulin receptor substrate 1)
- IRS2 (insulin receptor substrate 2)
- KRT15 (keratin 15)
- LEF1 (lymphoid enhancer binding factor 1)
- LGR6 (leucine rich repeat containing G protein-coupled receptor 6)
- LRIG1 (leucine rich repeats and immunoglobulin like domains 1)
- LRP6 (LDL receptor related protein 6)
- MYC (MYC proto-oncogene, bHLH transcription factor)
- PDPK1 (3-phosphoinositide dependent protein kinase 1)
- PIK3R1 (phosphoinositide-3-kinase regulatory subunit 1)
- PPARA (peroxisome proliferator activated receptor alpha)
- PPARG (peroxisome proliferator activated receptor gamma)
- PRDM1 (PR/SET domain 1)
- PTCH1 (patched 1)
- PTGDS (prostaglandin D2 synthase)
- RXRA (retinoid X receptor alpha)
- SCD (stearoyl-CoA desaturase)
- SHH (sonic hedgehog signaling molecule)
- SMAD1 (SMAD family member 1)
- SMAD3 (SMAD family member 3)
- SMAD4 (SMAD family member 4)
- SMAD5 (SMAD family member 5)
- SMAD9 (SMAD family member 9)
- SMO (smoothened, frizzled class receptor)
- SOS1 (SOS Ras/Rac guanine nucleotide exchange factor 1)
- SOX9 (SRY-box transcription factor 9)
- SP1 (Sp1 transcription factor)
- SRD5A1 (steroid 5 alpha-reductase 1)
- SREBF1 (sterol regulatory element binding transcription factor 1)
- SUFU (SUFU negative regulator of hedgehog signaling)
- TCF3 (transcription factor 3)
- TGFB1 (transforming growth factor beta 1)
- TGFBR1 (transforming growth factor beta receptor 1)
- TGFBR2 (transforming growth factor beta receptor 2)
- TP53 (tumor protein p53)
